Organism: Homo sapiens
Source: Harmonizome dataset DisGeNET Gene-Disease Associations
Set type: disease
Association: gene-disease associations curated from genetic association studies
Measurement: genetic association by data aggregation from genome-wide association and other genetic association studies

Genes (20):
LOXL3, FZD4, COL18A1, ABCA4, LRP5, NDP, CAPN5, TSPAN12, CTNNB1, KCNJ13, NR2E3, COL9A1, COL2A1, CRB1, FBN1, COL9A3, COL9A2, VCAN, LRRC32, COL11A1

Set: Vitreoretinal Degeneration
Gradual deterioration of the vitreous humor and retina. (Human Phenotype Ontology, HP_0000655)
Link: https://www.disgenet.org/browser/0/1/0/C0344290
